Organism: Homo sapiens
Source: Harmonizome dataset GO Biological Process Annotations 2025
Set type: biological process
Association: gene-biological process associations from curated gene annotations
Measurement: association by literature curation

Genes (7):
SPTBN4, AGTR2, FKBP1B, PLN, SPX, SRI, RNLS

Set: negative regulation of heart rate
Any process that stops, prevents or reduces the frequency or rate of heart contraction. (Gene Ontology, GO_0010459)
Link: http://amigo.geneontology.org/amigo/term/GO:0010459
